Gene set: LINC01102
Species: Homo sapiens
Database: Enrichr library lncHUB lncRNA Co-Expression
Set type: genes whose expression correlates most with the named gene across public RNA-seq samples
Resource: https://amp.pharm.mssm.edu/lnchub/

Genes (100):
- ACTL6B (actin like 6B)
- ADAM22 (ADAM metallopeptidase domain 22)
- ADGRB3 (adhesion G protein-coupled receptor B3)
- APC2 (APC regulator of Wnt signaling pathway 2)
- ASIC1 (acid sensing ion channel subunit 1)
- ASIC4 (acid sensing ion channel subunit family member 4)
- ASTN1 (astrotactin 1)
- ATAT1 (alpha tubulin acetyltransferase 1)
- ATCAY (ATCAY kinesin light chain interacting caytaxin)
- ATP6V1G2 (ATPase H+ transporting V1 subunit G2)
- B3GAT1 (beta-1,3-glucuronyltransferase 1)
- CACNG2 (calcium voltage-gated channel auxiliary subunit gamma 2)
- CADM2 (cell adhesion molecule 2)
- CDH10 (cadherin 10)
- CLASP2 (cytoplasmic linker associated protein 2)
- CMTM5 (CKLF like MARVEL transmembrane domain containing 5)
- CRMP1 (collapsin response mediator protein 1)
- CSPG5 (chondroitin sulfate proteoglycan 5)
- DNER (delta/notch like EGF repeat containing)
- DPP6 (dipeptidyl peptidase like 6)
- DRP2 (dystrophin related protein 2)
- DSCAM (DS cell adhesion molecule)
- DSCAML1 (DS cell adhesion molecule like 1)
- ELAVL3 (ELAV like RNA binding protein 3)
- FAM181B (family with sequence similarity 181 member B)
- FXYD6 (FXYD domain containing ion transport regulator 6)
- GALNT13 (polypeptide N-acetylgalactosaminyltransferase 13)
- GDAP1L1 (ganglioside induced differentiation associated protein 1 like 1)
- GNAO1 (G protein subunit alpha o1)
- GPM6A (glycoprotein M6A)
- GPR162 (G protein-coupled receptor 162)
- GPR173 (G protein-coupled receptor 173)
- GRIA3 (glutamate ionotropic receptor AMPA type subunit 3)
- GRIA4 (glutamate ionotropic receptor AMPA type subunit 4)
- GRIK2 (glutamate ionotropic receptor kainate type subunit 2)
- GRIK4 (glutamate ionotropic receptor kainate type subunit 4)
- KCNJ10 (potassium inwardly rectifying channel subfamily J member 10)
- LHFPL3 (LHFPL tetraspan subfamily member 3)
- LHFPL4 (LHFPL tetraspan subfamily member 4)
- LRRC4C (leucine rich repeat containing 4C)
- LRRTM2 (leucine rich repeat transmembrane neuronal 2)
- LRRTM3 (leucine rich repeat transmembrane neuronal 3)
- MAP2 (microtubule associated protein 2)
- MAST1 (microtubule associated serine/threonine kinase 1)
- MTCL3 (MTCL family member 3)
- MTSS2 (MTSS I-BAR domain containing 2)
- NAP1L3 (nucleosome assembly protein 1 like 3)
- NCAM1 (neural cell adhesion molecule 1)
- NIM1K (NIM1 serine/threonine protein kinase)
- NLGN2 (neuroligin 2)
- NLGN3 (neuroligin 3)
- NRXN2 (neurexin 2)
- OLIG1 (oligodendrocyte transcription factor 1)
- OLIG2 (oligodendrocyte transcription factor 2)
- PCDHGA1 (protocadherin gamma subfamily A, 1)
- PCDHGA10 (protocadherin gamma subfamily A, 10)
- PCDHGA11 (protocadherin gamma subfamily A, 11)
- PCDHGA12 (protocadherin gamma subfamily A, 12)
- PCDHGA2 (protocadherin gamma subfamily A, 2)
- PCDHGA3 (protocadherin gamma subfamily A, 3)
- PCDHGA4 (protocadherin gamma subfamily A, 4)
- PCDHGA5 (protocadherin gamma subfamily A, 5)
- PCDHGA6 (protocadherin gamma subfamily A, 6)
- PCDHGA7 (protocadherin gamma subfamily A, 7)
- PCDHGA8 (protocadherin gamma subfamily A, 8)
- PCDHGA9 (protocadherin gamma subfamily A, 9)
- PCDHGB1 (protocadherin gamma subfamily B, 1)
- PCDHGB2 (protocadherin gamma subfamily B, 2)
- PCDHGB3 (protocadherin gamma subfamily B, 3)
- PCDHGB4 (protocadherin gamma subfamily B, 4)
- PCDHGB5 (protocadherin gamma subfamily B, 5)
- PCDHGB6 (protocadherin gamma subfamily B, 6)
- PCDHGB7 (protocadherin gamma subfamily B, 7)
- PCDHGC3 (protocadherin gamma subfamily C, 3)
- PCDHGC4 (protocadherin gamma subfamily C, 4)
- PCDHGC5 (protocadherin gamma subfamily C, 5)
- PDZD4 (PDZ domain containing 4)
- PHYHIPL (phytanoyl-CoA 2-hydroxylase interacting protein like)
- PLPPR1 (phospholipid phosphatase related 1)
- PPP2R2B (protein phosphatase 2 regulatory subunit Bbeta)
- RASSF2 (Ras association domain family member 2)
- RFTN2 (raftlin family member 2)
- RNF112 (ring finger protein 112)
- RTP5 (receptor transporter protein 5 (putative))
- SCD5 (stearoyl-CoA desaturase 5)
- SEPTIN3 (septin 3)
- SEZ6L (seizure related 6 homolog like)
- SHD (Src homology 2 domain containing transforming protein D)
- SHISA7 (shisa family member 7)
- SLAIN1 (SLAIN family member 1)
- SMIM18 (small integral membrane protein 18)
- SMIM45 (small integral membrane protein 45)
- SNTG1 (syntrophin gamma 1)
- SOX8 (SRY-box transcription factor 8)
- SYT11 (synaptotagmin 11)
- TRIM9 (tripartite motif containing 9)
- TSPAN7 (tetraspanin 7)
- UNC79 (unc-79 subunit of NALCN channel complex)
- VXN (vexin)
- ZDHHC22 (zDHHC palmitoyltransferase 22)
